Organism: Gallus gallus
Source: Gene Ontology annotations
Aspect: biological process
Evidence codes: IBA biological aspect of ancestor

Genes annotated directly (2):
- EXOSC10 (exosome component 10): involved in, IBA
- ZCCHC7 (zinc finger CCHC-type containing 7): involved in, IBA

GO term: nuclear polyadenylation-dependent snRNA catabolic process
The chemical reactions and pathways occurring in the nucleus and resulting in the breakdown of a small nuclear RNA (snRNA) molecule, initiated by the enzymatic addition of a sequence of adenylyl residues (polyadenylation) at the 3' end the target snRNA.
Identifier: GO:0071037
Parent terms: is a snRNA catabolic process; is a nuclear RNA surveillance
